Organism: Homo sapiens
Source: miEAA, NPInter mature

microRNAs (1):
hsa-miR-106a-3p

microRNA set: ANKRD10-IT1
